lateral migration pathway mesenchyme
Danio rerio, FishEnrichr library Anatomy GeneRIF Predicted zscore

Set type: genes predicted for the term from their co-expression with genes already linked to it

Genes (49):
adgrg6, amotl2a, ar, boc, cav1, cd2ap, cfl1l, cldnb, col12a1a, col4a5, col4a6, ddc, dlx3b, dtnba, dusp6, ehd1b, enc3, fgfr2, foxc1b, gpc4, gpib, hnf1ba, ism1, itgb1a, jupa,
lama5, lum, mef2ca, mmp2, mvp, myh9a, myo1cb, myo5b, net1, osr1, pax9, rbp4, ren, rtn4a, scarb2a, slc26a6l1, sparc, stac3, svep1, tgfb3, tp63, wls, yap1, znf503
